inositol-2,4,5-triphosphate 5-phosphatase activity
Candidozyma auris, Gene Ontology annotations

Catalysis of the reaction: 1D-myo-inositol 2,4,5-trisphosphate + H2O = 1D-myo-inositol 2,4-bisphosphate + phosphate.

Identifier: GO:1990640
Parent terms: is a inositol trisphosphate phosphatase activity
Aspect: molecular function
Evidence codes: IEA electronic annotation

Genes annotated directly (1):
- B9J08_004734: enables, IEA
